Organism: Xenopus laevis
Source: Gene Ontology annotations
Aspect: molecular function
Evidence codes: IEA electronic annotation

Genes annotated directly (1):
- alkbh2.L (alkB homolog 2, alpha-ketoglutarate-dependent dioxygenase L homeolog): enables, IEA

GO term: cytosine C-5 DNA demethylase activity
Catalysis of the reaction: methyl-dCpdG DNA + H2O = dCpdG DNA + methanol. This reaction is the hydrolytic removal of the methyl group on the 5 position of cytosine in DNA.
Identifier: GO:0051747
Synonyms: DNA methyltransferase activity acting on cytosine C-5
Parent terms: is a hydrolase activity; is a DNA demethylase activity
